Phenotype: abolished mitotic spindle elongation
Species: Schizosaccharomyces pombe
Database: PomBase single-locus phenotype annotations
Description: A cellular process phenotype observed in the vegetative growth phase of the life cycle in which mitotic spindle elongation does not occur.
Identifier: FYPO:0003829
Synonyms: mitotic spindle elongation abolished; mitotic spindle elongation abolished during vegetative growth
Parent terms: is a abnormal mitotic spindle elongation
Child terms with annotated genes: abolished mitotic spindle elongation during prophase (11); abolished mitotic spindle elongation during anaphase B (5)

Genes whose perturbation gives this phenotype (2):
- acr1 (RNA polymerase I upstream activation factor complex subunit Acr1): acr1-936 (unknown, Not assayed or wild type, microscopy) PMID:18362178
- clp1 (Cdc14 family protein phosphatase Clp1): clp1+ (wild_type, Overexpression, microscopy) PMID:11448769

Further genes annotated to more specific terms (16):
alp7, ase1, bir1, cut7, dam1, dis1, dis3, kms2, mde4, mis19, mis4, mis6, mzt1, ndc80, pcp1, peg1
